NURF complex
Homo sapiens, Gene Ontology annotations

An ISWI complex that contains an ATPase subunit of the ISWI family (SNF2L in mammals), a NURF301 homolog (BPTF in humans), and additional subunits, though the composition of these additional subunits varies slightly with species. NURF is involved in regulation of transcription from TRNA polymerase II promoters.

Identifier: GO:0016589
Synonyms: nucleosome remodeling factor complex
Parent terms: is a ISWI-type complex
Aspect: cellular component
Evidence codes: IBA biological aspect of ancestor; IDA direct assay; IEA electronic annotation; IPI physical interaction

Genes annotated directly (7):
- RBBP7 (RB binding protein 7, chromatin remodeling factor): part of, IPI PMID:14609955; IEA
- SMARCA1 (SNF2 related chromatin remodeling ATPase 1): part of, IPI PMID:14609955; IDA PMID:20850016; IEA
- BACC1 (BPTF associated chromatin complex component 1): part of, IDA PMID:20850016; IBA
- HMGXB4 (HMG-box containing 4): part of, IDA PMID:20850016
- SMARCA5 (SNF2 related chromatin remodeling ATPase 5): part of, IDA PMID:20850016; IEA
- RBBP4 (RB binding protein 4, chromatin remodeling factor): part of, IPI PMID:14609955; IDA PMID:20850016; IEA
- BPTF (bromodomain PHD finger transcription factor): part of, IPI PMID:14609955; IDA PMID:20850016; IEA; IBA
